GO term: regulation of GTPase activity
Species: Candida parapsilosis CDC317
Database: Gene Ontology annotations
Description: Any process that modulates the rate of GTP hydrolysis by a GTPase.
Identifier: GO:0043087
Parent terms: is a regulation of hydrolase activity
Child terms with annotated genes: positive regulation of GTPase activity (3)
Aspect: biological process
Evidence codes: IEA electronic annotation

Genes annotated directly: acts upstream of or within, IEA (4):
BUD2, IQG1, IRA2, TRS33

Further genes annotated to more specific terms (3):
- BEM2 (Bem2p)
- TSC2 (Tsc2p)
- GYP8 (Gyp8p)
